fgf20
Homo sapiens, Harmonizome dataset GeneRIF Biological Term Annotations

fibroblast growth factor 20. The protein encoded by this gene is a member of the fibroblast growth factor family. The fibroblast growth factors possess broad mitogenic and cell survival activities, and are involved in a variety of biological processes including embryonic development, cell growth, morphogenesis, tissue repair, tumor growth and invasion. This gene product is a secreted neurotrophic factor but lacks a typical signal peptide. It is expressed in normal brain, particularly the cerebellum, and may regulate central nervous system development and function. Homodimerization of this protein was shown to regulate its receptor binding activity and concentration gradient in the extracellular matrix. Genetic variations of this gene have been associated with Parkinson disease susceptibility. [provided by RefSeq, Oct 2009] (NCBI Entrez Gene Database, 26281)

Set type: biological term
Association: gene-biological term associations from literature-supported statements describing functions of genes
Measurement: association by literature curation

Genes (5):
- FGF20 (fibroblast growth factor 20)
- MAOB (monoamine oxidase B)
- SNCA (synuclein alpha)
- DKK1 (dickkopf Wnt signaling pathway inhibitor 1)
- MIR433 (microRNA 433)
